PMC2810662-gb-2009-10-11-r121-S6.XLSX-Sheet4 2-SNAI3 SNAI3
Homo sapiens, Enrichr library Rummagene transcription factors

Study: PMC2810662
Set type: gene sets mined from supplementary tables of open-access papers
Resource: https://rummagene.com/

Genes (22):
- GATA2 (GATA binding protein 2)
- HOXA11 (homeobox A11)
- HOXA13 (homeobox A13)
- ID1 (inhibitor of DNA binding 1)
- JUN (Jun proto-oncogene, AP-1 transcription factor subunit)
- LMO2 (LIM domain only 2)
- MAFB (MAF bZIP transcription factor B)
- NFATC1 (nuclear factor of activated T cells 1)
- NFATC2 (nuclear factor of activated T cells 2)
- NFKB1 (nuclear factor kappa B subunit 1)
- NFYC (nuclear transcription factor Y subunit gamma)
- PPARD (peroxisome proliferator activated receptor delta)
- PPARG (peroxisome proliferator activated receptor gamma)
- PRDM1 (PR/SET domain 1)
- RARA (retinoic acid receptor alpha)
- RARG (retinoic acid receptor gamma)
- RREB1 (ras responsive element binding protein 1)
- SMAD3 (SMAD family member 3)
- SNAI3 (snail family transcriptional repressor 3)
- SP1 (Sp1 transcription factor)
- VDR (vitamin D receptor)
- ZBTB18 (zinc finger and BTB domain containing 18)
